protein kinase C deactivation
Mus musculus, Gene Ontology annotations

Any process resulting in the inhibition or termination of the activity of protein kinase C.

Identifier: GO:0042313
Synonyms: PKC deactivation
Parent terms: is a regulation of G protein-coupled receptor signaling pathway
Aspect: biological process
Evidence codes: ISO sequence orthology

Genes annotated directly (1):
- Ulk4 (unc-51-like kinase 4): acts upstream of or within, ISO
